KCTD2
Homo sapiens, Enrichr library BioPlex 2017

Set type: proteins that physically interact with the named protein or belong to its complex
Resource: http://bioplex.hms.harvard.edu/

Genes (13):
CNRIP1, PDZK1, ZNF331, CUL3, TMEM255A, GLRA3, KCND2, TFAP4, ARRDC1, KCTD17, RGS3, GLRA2, REPIN1
